GO term: histone H3K deacetylase activity
Species: Rattus norvegicus
Database: Gene Ontology annotations
Description: Removal of an acetyl group from a lysine residue in a histone H3.
Identifier: GO:0141050
Parent terms: is a histone deacetylase activity
Child terms with annotated genes: histone H3K14 deacetylase activity, hydrolytic mechanism (1); histone H3K14 deacetylase activity, NAD-dependent (2); histone H3K9 deacetylase activity, hydrolytic mechanism (2); histone H3K9 deacetylase activity, NAD-dependent (2); histone H3K18 deacetylase activity, NAD-dependent (2); histone H3K56 deacetylase activity, NAD-dependent (1)
Aspect: molecular function
Evidence codes: ISO sequence orthology

Genes annotated directly (1):
- Sirt1 (sirtuin 1): enables, ISO

Further genes annotated to more specific terms (4):
- Hdac9 (histone deacetylase 9)
- Sirt3 (sirtuin 3)
- Sirt6 (sirtuin 6)
- Sirt7 (sirtuin 7)
